positive regulation of phosphatidylcholine biosynthetic process
Gallus gallus, Gene Ontology annotations

Any process that activates or increases the frequency, rate or extent of phosphatidylcholine biosynthetic process.

Identifier: GO:2001247
Synonyms: positive regulation of phosphatidylcholine anabolism; positive regulation of phosphatidylcholine biosynthesis; positive regulation of phosphatidylcholine formation; positive regulation of phosphatidylcholine synthesis
Parent terms: is a positive regulation of phospholipid biosynthetic process; is a regulation of phosphatidylcholine biosynthetic process
Regulates: positively regulates phosphatidylcholine biosynthetic process
Aspect: biological process
Evidence codes: IEA electronic annotation

Genes annotated directly (1):
- ACSL3 (acyl-CoA synthetase long chain family member 3): involved in, IEA
